MP:0002656 abnormal keratinocyte differentiation
Mus musculus, Enrichr library MGI Mammalian Phenotype 2017

Set type: genes associated with a phenotype

Genes (28):
Abhd5 Cbs Chuk Cyp27b1 Grhl3 Hr Ift27 Irf6 Itgb5 Kdf1 Krt2 Loxl2 Lrig1 Mapk8 Mapk9 Plcd1 Pou2f3 Ppara Ptgs2 Rassf9 Dsc1 Ripk4 Sav1 Sfn Sgpp1
St14 THUMPD3-AS1 TP63
